Organism: Homo sapiens
Source: DSigDB
Evidence: Therapeutic Target Database

Inhibitor (5):
- CHRM1 (cholinergic receptor muscarinic 1)
- CHRM2 (cholinergic receptor muscarinic 2)
- CHRM3 (cholinergic receptor muscarinic 3)
- CHRM4 (cholinergic receptor muscarinic 4)
- CHRM5 (cholinergic receptor muscarinic 5)

Compound: CHEMBL40121
